# endocardial cushion morphogenesis (GO:0003203)

Organism: Mus musculus
Source: miEAA, GO Annotations indirect mature

microRNAs (79):
- mmu-let-7b-5p
- mmu-miR-1192
- mmu-miR-1195
- mmu-miR-1199-5p
- mmu-miR-122-5p
- mmu-miR-124-3p
- mmu-miR-124-5p
- mmu-miR-129-5p
- mmu-miR-139-5p
- mmu-miR-140-3p
- mmu-miR-141-3p
- mmu-miR-145a-5p
- mmu-miR-146a-3p
- mmu-miR-146a-5p
- mmu-miR-146b-5p
- mmu-miR-149-5p
- mmu-miR-15a-5p
- mmu-miR-16-5p
- mmu-miR-181a-5p
- mmu-miR-1897-5p
- mmu-miR-18a-5p
- mmu-miR-18b-5p
- mmu-miR-199a-5p
- mmu-miR-200a-3p
- mmu-miR-200c-3p
- mmu-miR-202-3p
- mmu-miR-202-5p
- mmu-miR-2136
- mmu-miR-23a-3p
- mmu-miR-23b-3p
- mmu-miR-26a-5p
- mmu-miR-27a-3p
- mmu-miR-298-5p
- mmu-miR-301b-3p
- mmu-miR-3065-5p
- mmu-miR-3089-5p
- mmu-miR-30a-5p
- mmu-miR-30c-5p
- mmu-miR-31-5p
- mmu-miR-324-3p
- mmu-miR-329-3p
- mmu-miR-335-3p
- mmu-miR-343
- mmu-miR-3473c
- mmu-miR-34a-3p
- mmu-miR-34a-5p
- mmu-miR-34c-5p
- mmu-miR-362-3p
- mmu-miR-362-5p
- mmu-miR-378b
- mmu-miR-380-3p
- mmu-miR-450b-5p
- mmu-miR-451a
- mmu-miR-466d-5p
- mmu-miR-466f-3p
- mmu-miR-466h-5p
- mmu-miR-466i-3p
- mmu-miR-466i-5p
- mmu-miR-466j
- mmu-miR-466k
- mmu-miR-466l-3p
- mmu-miR-466l-5p
- mmu-miR-466m-5p
- mmu-miR-466n-5p
- mmu-miR-466q
- mmu-miR-467f
- mmu-miR-495-3p
- mmu-miR-497b
- mmu-miR-501-5p
- mmu-miR-503-5p
- mmu-miR-5135
- mmu-miR-541-5p
- mmu-miR-669c-3p
- mmu-miR-669m-5p
- mmu-miR-686
- mmu-miR-687
- mmu-miR-709
- mmu-miR-712-5p
- mmu-miR-9-5p
